Gene set: STAT1
Species: Homo sapiens
Database: Harmonizome dataset ChEA Transcription Factor Targets
Description: signal transducer and activator of transcription 1, 91kDa. The protein encoded by this gene is a member of the STAT protein family. In response to cytokines and growth factors, STAT family members are phosphorylated by the receptor associated kinases, and then form homo- or heterodimers that translocate to the cell nucleus where they act as transcription activators. This protein can be activated by various ligands including interferon-alpha, interferon-gamma, EGF, PDGF and IL6. This protein mediates the expression of a variety of genes, which is thought to be important for cell viability in response to different cell stimuli and pathogens. Two alternatively spliced transcript variants encoding distinct isoforms have been described. [provided by RefSeq, Jul 2008] (NCBI Entrez Gene Database, 6772)
Link: http://www.ncbi.nlm.nih.gov/gene/6772
Set type: transcription factor
Association: target gene-transcription factor associations from low-throughput or high-throughput transcription factor functional studies
Measurement: association by data aggregation

Genes (642):
ABI1, ACAD11, ACER2, ACO1, ACTN3, ADGRB2, ADGRE5, ADISSP, AGAP6, AGRP, AKR1B1, ALDH7A1, ALX4, AMFR, ANGPTL1, ANKEF1, ANKLE1, ANKRD13B, ANKRD9, ANP32B, ANXA11, ANXA2R, ANXA4, AP5M1, APH1A,
APOBEC4, APOD, APOL3, AREL1, ARHGEF37, ARID4B, ARL4D, ARL8A, ASB8, ATN1, ATP5IF1, ATP6V0E1, ATP8B2, AVIL, AXDND1, B4GALT2, BABAM1, BCAR3, BCL7B, BMP2K, BMS1, BPTF, BRD2, BRIP1, BTBD2,
BTN2A3P, BTN3A1, BTRC, BUD23, BZW1P2, C17orf78, C3, C7orf33, C8orf76, CA3, CA4, CABCOCO1, CACNA1D, CACNG3, CACNG5, CAD, CAMP, CAMSAP3, CAPN1, CAPN11, CARINH, CARMIL1, CARS1, CAV2, CBARP,
CBX7, CCDC40, CCDC83, CD2BP2, CD300E, CD37, CD48, CD9, CDC42EP3, CDC7, CDCA5, CDIPT, CDK19, CDR2, CELF5, CFAP144, CFAP44, CFAP73, CFB, CFLAR, CGRRF1, CHEK1, CHRAC1, CHRNA5, CIB4,
CINP, CKM, CLDN3, CLEC1A, CLEC2A, CLEC7A, CLIC6, CLLU1, CMBL, CNP, COG1, COL4A3, COX4I1, COX7A2, CRIPT, CTSZ, CYP21A2, DAP, DAPL1, DCD, DCP1A, DCUN1D3, DDR1, DDX27, DEFB112,
DHRS7C, DLG2, DLL1, DNAH2, DNAJB13, DNASE2B, DNER, DNMT1, DOK1, DPEP3, DPP9, DPYD, DSCR9, DUS2, DUSP13B, DUSP5, E2F4, EDEM2, EEF2K, EFCAB6, EFEMP2, EFNA4, EGLN2, EHF, ELL2,
EMC9, EML3, EMX1, ENDOG, ENKUR, ENPP4, EPGN, ERBB3, ERCC1, ERCC2, ERICH6, FAAH, FAM114A2, FAM131C, FAM133B, FAM181B, FAM217A, FAM220A, FAM24B, FAM3B, FAM47E, FAS, FAS-AS1, FBXL19, FBXO22-AS1,
FBXO36, FBXO47, FCGR2C, FEM1A, FGD5, FH, FKBP1A, FKBP2, FNIP2, FOLH1, FOLR2, FOSL2, FOXD3, FREM3, FRMD4B, FUT1, FYB1, FYTTD1, GAP43, GARIN3, GBP1, GFM1, GFUS, GGA2, GH1,
GIN1, GJA9, GKN1, GLYATL1, GOLGA6D, GPA33, GPR37, GRB14, GSG1L, GSTM2, GSTM5, GTF2B, GUCY2EP, H1-3, H2AC6, HACE1, HCLS1, HEMK1, HIGD1A, HINT3, HLA-DMA, HLA-DMB, HLA-L, HNRNPR, HOXC6,
HRCT1, HS3ST6, HSD17B7, IER5L, IFITM2, IFNLR1, IFT122, IL23R, IL2RA, IRF7, ITCH, ITGA11, ITGA4, ITGA7, ITGB8, ITLN2, JPT2, JUND, KBTBD2, KCNA3, KCNC2, KCNC4, KCNMB3, KCTD18, KDM2A,
KHDRBS1, KIAA1586, KIFBP, KLF14, KLF16, KLF6, KLHL38, KRT20, KRT222, KRT26, KRT35, KRT37, KRT72, KRTAP9-2, L1TD1, LALBA, LASP1, LAX1, LCE1A, LCE1E, LCE3A, LDLRAD1, LEMD1, LENG8, LGALS2,
LGR6, LGTN, LIFR, LIG1, LILRB2, LILRB4, LILRP2, LIN28A, LINC00113, LINC00518, LINC00589, LMX1B, LOC100132111, LOC100379224, LOC284379, LOC284632, LOC63930, LOC728613, LONRF2, LRRC37A3, LRRC7, LRRC8C, LURAP1L, LXN, LYPLAL1,
M1AP, MACROH2A2, MAN2B1, MANBA, MAP1S, MAP2K3, MAP2K5, MAP3K13, MAP3K7, MARVELD3, MATN2, MCAT, MDH1, MED1, MGC72080, MGLL, MICU1, MIEF2, MIR1185-1, MIR1231, MIR208A, MIR29A, MIR34A, MIR613, MIR661,
MIR7-3HG, MIR762, MMP25, MMP28, MOAP1, MOG, MOGAT1, MPZ, MRPL14, MRPL46, MRPS10, MRPS12, MRPS21, MRPS28, MRPS30, MS4A8, MSRB2, MTCL3, MTMR12, MTVR2, MUC21, MUCL3, MYC, MYDGF, MYLK2,
MYO16, MYSM1, NACA, NADK2, NAV2, NDUFA12, NECAB2, NEFH, NEURL1B, NEUROG2, NHLH1, NHLRC4, NIF3L1, NIN, NIT1, NKTR, NME2P1, NMU, NNAT, NOTCH2NLA, NPC2, NPIPB3, NPTXR, NREP, NRIP2,
NSMCE1, NTRK3, NTSR1, NTSR2, NUBP1, NUCB1, NUDC, NUDT16, NUP188, OASL, OGFOD1, OGFOD2, OLFM1, OR10H2, OR1F1, OR2W1, OR4D2, OR7C2, OR7E91P, OR8S1, OSMR, OVCH1, OVGP1, P2RY13, PAFAH2,
PALM2AKAP2, PARVB, PAXBP1, PCBD1, PCOLCE2, PCP4L1, PCSK5, PDAP1, PDCD2L, PDGFD, PDGFRB, PDGFRL, PDP2, PGD, PGPEP1, PHLDB1, PHLPP2, PI4KAP2, PIGL, PIGM, PIH1D1, PILRA, PITPNM2, PIWIL2, PJA2,
PKD2L1, PKIG, PLA2R1, PLCB4, PLEKHA2, PLEKHO2, POLR1B, POLR2E, PPIAL4F, PPIL4, PPM1E, PPP1R10, PPRC1, PRAG1, PREX1, PRG1, PRPF3, PRPF8, PRTN3, PSEN2, PSORS1C3, PTBP1, PTGR3, PTK6, PTPRJ,
PWWP2A, PXT1, PYGM, QRFP, RAB28, RAB31, RAET1E, RARG, RBL2, RBMY1F, RCC1, RCN3, RGS11, RGS12, RHEBL1, RHOBTB3, RIMOC1, RMDN2, RNASEH1, RNF123, RNF8, RPL15, RPL19P12, RPL27A, RPS16,
RPS20, RSPH1, RTL6, RUVBL2, RXRG, S100A7, S100A7P3, S100A8, S100Z, SAP30L, SBNO2, SCARNA20, SDC4, SDHAP2, SDHAP3, SDS, SDSL, SELENOT, SEMA3F, SEMG1, SERINC3, SERTAD1, SFRP1, SGSM2, SH2D4A,
SH2D5, SH2D6, SHE, SHQ1, SIM1, SIX1, SIX6, SLAMF1, SLBP, SLC11A1, SLC15A2, SLC16A14, SLC17A7, SLC1A2, SLC20A2, SLC25A16, SLC2A10, SLC2A5, SLC30A10, SLC31A2, SLC43A2, SLC45A3, SLC4A2, SLC6A16, SLC7A5P2,
SMARCC2, SMCP, SNAI1, SNAP23, SNORA2B, SNORA55, SNORA70D, SNORD1C, SNX2, SNX31, SOCS5, SOX12, SPATA31C1, SPATC1, SPTLC1, SPTY2D1, SRRM3, SRSF12, SSH1, SSRP1, ST3GAL1, ST7-OT3, STAMBP, STAMBPL1, STARD3,
STAU1, STK10, STK11, STYK1, SUGT1P1, SYF2, SYNJ2, SYT16, TBC1D16, TCAIM, TCAM1P, TCF7L2, TCTN1, TDG, TDH, TFF3, TFRC, TIAL1, TICAM1, TIMM10, TIMM13, TK2, TLE6, TMCO4, TMEM167B,
TMEM179, TMEM179B, TMEM186, TMEM216, TMEM217, TMEM258, TNFAIP8, TNFRSF11B, TNFSF13B, TOGARAM2, TP53BP2, TRAF7, TRIM34, TRIM47, TRIM74, TRMO, TRMT11, TRMT44, TSPY1, TTC33, TTC39A, TUBGCP4, TXNRD3, UBE2V1, UNC13A,
UNC13D, UPF2, UQCC2, URM1, USP13, USP28, UTS2B, VAV2, VCF1, VN1R2, VPS13C, VPS18, VPS26A, VWA8, WDR86, WNK2, XTBD1, XXYLT1, YAE1, YARS1, YEATS4, YJU2B, ZCCHC10, ZDHHC7, ZFAND1,
ZFP64, ZFPM1, ZG16, ZHX1, ZMYM2, ZNF224, ZNF284, ZNF343, ZNF35, ZNF512, ZNF582, ZNF609, ZNF703, ZNF707, ZNF816, ZNF845, ZSCAN5B
